Organism: Drosophila melanogaster
Source: Alliance of Genome Resources disease annotations
Evidence codes: IEA electronic annotation

Associated genes (1):
- CG13623 (uncharacterized protein): implicated via orthology, IEA based on ISCA2 (Hsa)

Disease: multiple mitochondrial dysfunctions syndrome 4
A multiple mitochondrial dysfunctions syndrome that is characterized by normal development for the first months of life, followed by progressive loss of motor and social skills with hypotonia, spasticity, and nystagmus, resulting in death in early childhood, and has material basis in autosomal recessive inheritance of homozygous or compound heterozygous mutation in the iron-sulfur cluster assembly 2 gene on chromosome 14q24.
Identifier: DOID:0080136
Synonyms: ISCA2-related condition; MMDS4
Parent terms: is a autosomal recessive disease; is a multiple mitochondrial dysfunctions syndrome
